GOBP_POSITIVE_REGULATION_OF_OSTEOBLAST_PROLIFERATION
Homo sapiens, MSigDB 2026.2.Hs, GO biological process

positive regulation of osteoblast proliferation

Exact source: GO:0033690

Members (9):
- BMP2 (bone morphogenetic protein 2)
- CCN1 (cellular communication network factor 1)
- FBLN5 (fibulin 5)
- HPSE (heparanase)
- ITGAV (integrin subunit alpha V)
- ITGB3 (integrin subunit beta 3)
- LTF (lactotransferrin)
- SOX8 (SRY-box transcription factor 8)
- TMEM119 (transmembrane protein 119)
